Organism: Homo sapiens
Source: BloodGen3 blood transcription modules
Method: co-expression across 16 blood transcriptome conditions

Genes (35):
- LOC440737
- LOC284821
- EEF1B2 (eukaryotic translation elongation factor 1 beta 2)
- LOC285900
- LOC91561
- LOC390354
- SNHG32 (small nucleolar RNA host gene 32)
- RPL12 (ribosomal protein L12)
- RPL3 (ribosomal protein L3)
- LOC651436
- LOC644511
- LOC642989
- RTN2 (reticulon 2)
- LOC158345
- EIF3L (eukaryotic translation initiation factor 3 subunit L)
- EEF1G (eukaryotic translation elongation factor 1 gamma)
- RPS5 (ribosomal protein S5)
- RPL13A (ribosomal protein L13a)
- LOC731985
- LOC127295
- LOC283345
- RPL17 (ribosomal protein L17)
- RPS2 (ribosomal protein S2)
- LOC347292
- LOC648622
- LOC728481
- LOC653232
- RPS4X (ribosomal protein S4 X-linked)
- LOC645688
- RPL13 (ribosomal protein L13)
- LOC283412
- LOC644029
- LOC347544
- UBA52 (ubiquitin A-52 residue ribosomal protein fusion product 1)
- LOC285053

Module: M12.7 Protein synthesis
Module aggregate: A1
